# 2,2-Dimethyl-N-(2,4,6-trimethoxyphenyl)dodecanamide

Organism: Homo sapiens
Source: DSigDB
Evidence: ChEMBL activity

Targets (1):
- CYP3A4 (cytochrome P450 family 3 subfamily A member 4): Potency 7943.3 nM
